Organism: Homo sapiens
Source: DSigDB
Evidence: text mining of abstracts

Genes named with it (6):
- SLC22A1 (solute carrier family 22 member 1): PMID 20921968, 20921968, 23922447, 23922447, 23922447
- P2RY2 (purinergic receptor P2Y2): PMID 23984894, 20197557, 24120766, 24120766, 21117497, 21964679
- TNF (tumor necrosis factor): PMID 21447327, 22664143, 22664143, 24905858, 24374478
- HTR3A (5-hydroxytryptamine receptor 3A): PMID 23515583, 20695645, 22100357, 20606368, 23984894, 23896722
- HTR4 (5-hydroxytryptamine receptor 4): PMID 20695645, 24024794, 24024794, 24120766, 24120766, 23399761
- CD52 (CD52 molecule): PMID 22011435, 23415734, 24024794, 22664143, 19995401, 21117497

Compound: Tropisetron hydrochloride
